Organism: Homo sapiens
Source: miEAA, MNDR precursor

microRNAs (519):
hsa-mir-513a-2 hsa-mir-941-3 hsa-mir-29b-2 hsa-mir-593 hsa-mir-196a-1 hsa-mir-7-1 hsa-mir-617 hsa-mir-377 hsa-mir-367 hsa-mir-561 hsa-mir-125b-1 hsa-mir-320d-2 hsa-mir-381 hsa-mir-136 hsa-mir-564 hsa-mir-384 hsa-mir-133a-2 hsa-mir-1229 hsa-mir-601 hsa-mir-302a hsa-mir-365a hsa-mir-182 hsa-mir-132 hsa-mir-19a hsa-mir-632
hsa-mir-301a hsa-mir-124-2 hsa-mir-23b hsa-mir-522 hsa-mir-208a hsa-mir-520g hsa-mir-432 hsa-mir-425 hsa-let-7g hsa-mir-550b-2 hsa-mir-449a hsa-mir-320a hsa-mir-1183 hsa-mir-33a hsa-mir-130a hsa-mir-371a hsa-mir-144 hsa-mir-509-1 hsa-mir-520c hsa-mir-134 hsa-let-7a-2 hsa-mir-26b hsa-mir-202 hsa-mir-221 hsa-mir-526a-2
hsa-mir-216b hsa-mir-1302-1 hsa-mir-1915 hsa-mir-99a hsa-mir-320c-2 hsa-mir-1179 hsa-mir-499b hsa-mir-523 hsa-mir-135a-2 hsa-mir-766 hsa-mir-376b hsa-mir-218-1 hsa-mir-30e hsa-mir-30d hsa-mir-718 hsa-mir-933 hsa-mir-122 hsa-mir-26a-2 hsa-mir-4257 hsa-mir-4306 hsa-mir-378i hsa-mir-519a-2 hsa-mir-378e hsa-mir-320e hsa-mir-603
hsa-mir-370 hsa-mir-320c-1 hsa-mir-301b hsa-mir-10b hsa-mir-450a-2 hsa-mir-3163 hsa-mir-520h hsa-mir-323a hsa-mir-328 hsa-mir-3148 hsa-mir-199a-1 hsa-mir-661 hsa-mir-663b hsa-mir-2861 hsa-mir-198 hsa-mir-98 hsa-let-7a-1 hsa-mir-337 hsa-mir-520a hsa-mir-517a hsa-mir-376c hsa-mir-342 hsa-mir-487b hsa-mir-375 hsa-mir-223
hsa-mir-1-1 hsa-mir-599 hsa-mir-30b hsa-mir-493 hsa-mir-190b hsa-mir-125a hsa-let-7f-1 hsa-mir-7-2 hsa-mir-1207 hsa-mir-938 hsa-mir-33b hsa-mir-363 hsa-mir-378h hsa-mir-1302-6 hsa-mir-429 hsa-mir-491 hsa-mir-640 hsa-mir-454 hsa-mir-451b hsa-mir-150 hsa-mir-9-1 hsa-mir-140 hsa-mir-133b hsa-mir-331 hsa-mir-100
hsa-mir-489 hsa-mir-526a-1 hsa-mir-500a hsa-mir-1227 hsa-mir-3179-1 hsa-mir-1302-4 hsa-mir-92a-1 hsa-mir-1266 hsa-mir-130b hsa-mir-648 hsa-mir-622 hsa-mir-151b hsa-mir-369 hsa-mir-92a-2 hsa-mir-147a hsa-mir-1260a hsa-mir-26a-1 hsa-mir-548a-3 hsa-mir-103a-2 hsa-mir-614 hsa-mir-1258 hsa-mir-550a-1 hsa-mir-550b-1 hsa-mir-24-2 hsa-mir-509-2
hsa-mir-1909 hsa-mir-1296 hsa-mir-544b hsa-mir-485 hsa-mir-550a-2 hsa-mir-138-2 hsa-mir-2110 hsa-mir-1323 hsa-mir-302b hsa-mir-521-1 hsa-mir-527 hsa-mir-552 hsa-mir-1297 hsa-mir-1256 hsa-mir-760 hsa-mir-650 hsa-mir-758 hsa-mir-1301 hsa-mir-544a hsa-mir-708 hsa-mir-194-1 hsa-mir-148a hsa-mir-326 hsa-mir-675 hsa-mir-494
hsa-mir-510 hsa-mir-616 hsa-mir-129-1 hsa-mir-299 hsa-mir-185 hsa-mir-488 hsa-mir-106b hsa-mir-188 hsa-mir-19b-2 hsa-mir-214 hsa-mir-449b hsa-mir-103b-2 hsa-mir-874 hsa-mir-28 hsa-mir-135a-1 hsa-mir-373 hsa-mir-200a hsa-mir-30a hsa-mir-146a hsa-mir-548d-1 hsa-mir-455 hsa-mir-194-2 hsa-mir-320b-1 hsa-mir-3151 hsa-mir-200c
hsa-mir-574 hsa-mir-711 hsa-mir-448 hsa-mir-126 hsa-mir-218-2 hsa-mir-3130-2 hsa-mir-106a hsa-mir-139 hsa-mir-410 hsa-mir-323b hsa-mir-518a-2 hsa-mir-143 hsa-mir-18b hsa-mir-637 hsa-mir-186 hsa-mir-498 hsa-mir-382 hsa-mir-155 hsa-mir-487a hsa-mir-590 hsa-mir-302c hsa-mir-506 hsa-mir-181c hsa-mir-361 hsa-mir-633
hsa-mir-181a-1 hsa-mir-450a-1 hsa-mir-517c hsa-mir-193a hsa-mir-190a hsa-mir-484 hsa-mir-885 hsa-mir-376a-2 hsa-mir-548b hsa-mir-646 hsa-mir-569 hsa-mir-596 hsa-mir-212 hsa-mir-942 hsa-mir-423 hsa-mir-329-2 hsa-mir-602 hsa-mir-124-1 hsa-mir-570 hsa-mir-181d hsa-mir-516b-1 hsa-mir-138-1 hsa-mir-99b hsa-mir-184 hsa-mir-145
hsa-mir-34a hsa-mir-200b hsa-mir-378c hsa-mir-31 hsa-mir-124-3 hsa-mir-944 hsa-mir-449c hsa-mir-3130-1 hsa-mir-655 hsa-mir-20a hsa-mir-548a-2 hsa-mir-526b hsa-mir-24-1 hsa-mir-615 hsa-mir-642b hsa-mir-520d hsa-mir-16-2 hsa-mir-29c hsa-mir-513a-1 hsa-mir-222 hsa-mir-17 hsa-mir-519b hsa-mir-592 hsa-mir-1286 hsa-mir-127
hsa-mir-744 hsa-mir-2355 hsa-mir-421 hsa-mir-452 hsa-mir-374a hsa-mir-300 hsa-mir-154 hsa-mir-532 hsa-mir-658 hsa-mir-1285-1 hsa-mir-1827 hsa-mir-612 hsa-mir-660 hsa-mir-152 hsa-mir-128-2 hsa-mir-3196 hsa-mir-630 hsa-mir-105-1 hsa-mir-411 hsa-mir-3940 hsa-mir-192 hsa-mir-215 hsa-mir-329-1 hsa-let-7a-3 hsa-mir-340
hsa-mir-9-2 hsa-mir-1469 hsa-mir-20b hsa-mir-577 hsa-mir-105-2 hsa-mir-548d-2 hsa-mir-636 hsa-mir-598 hsa-mir-1228 hsa-mir-3179-3 hsa-mir-941-1 hsa-mir-151a hsa-mir-495 hsa-mir-765 hsa-mir-378a hsa-mir-339 hsa-mir-320d-1 hsa-mir-550a-3 hsa-mir-1285-2 hsa-mir-502 hsa-let-7f-2 hsa-mir-659 hsa-mir-297 hsa-mir-95 hsa-mir-135b
hsa-mir-378f hsa-mir-1231 hsa-mir-516a-1 hsa-mir-29b-1 hsa-mir-500b hsa-mir-15a hsa-mir-92b hsa-mir-34b hsa-mir-346 hsa-mir-551a hsa-mir-9-3 hsa-mir-624 hsa-mir-499a hsa-mir-497 hsa-mir-325 hsa-mir-584 hsa-mir-101-2 hsa-mir-422a hsa-mir-27a hsa-mir-22 hsa-mir-378d-1 hsa-mir-629 hsa-mir-608 hsa-mir-514a-2 hsa-mir-518b
hsa-mir-183 hsa-mir-663a hsa-mir-668 hsa-mir-519c hsa-mir-378d-2 hsa-mir-208b hsa-mir-30c-1 hsa-mir-181b-2 hsa-mir-103a-1 hsa-mir-1305 hsa-mir-34c hsa-mir-335 hsa-mir-509-3 hsa-mir-516a-2 hsa-mir-1302-3 hsa-mir-941-4 hsa-mir-671 hsa-mir-365b hsa-mir-451a hsa-mir-3179-2 hsa-mir-196b hsa-mir-490 hsa-mir-128-1 hsa-mir-1302-2 hsa-mir-378b
hsa-mir-21 hsa-mir-652 hsa-mir-1293 hsa-mir-1322 hsa-mir-605 hsa-mir-320b-2 hsa-mir-521-2 hsa-let-7i hsa-mir-125b-2 hsa-mir-103b-1 hsa-mir-153-1 hsa-mir-515-2 hsa-mir-153-2 hsa-mir-199b hsa-mir-149 hsa-mir-27b hsa-mir-296 hsa-mir-302f hsa-mir-1275 hsa-mir-379 hsa-mir-298 hsa-mir-16-1 hsa-mir-196a-2 hsa-mir-575 hsa-mir-1245b
hsa-mir-512-2 hsa-mir-501 hsa-mir-383 hsa-mir-224 hsa-mir-1233-2 hsa-mir-195 hsa-mir-345 hsa-mir-205 hsa-mir-210 hsa-mir-519d hsa-mir-483 hsa-mir-567 hsa-mir-338 hsa-mir-518e hsa-mir-873 hsa-mir-518f hsa-mir-1302-8 hsa-mir-524 hsa-mir-187 hsa-mir-572 hsa-mir-512-1 hsa-mir-922 hsa-mir-101-1 hsa-mir-557 hsa-mir-193b
hsa-mir-518c hsa-mir-1302-5 hsa-mir-1302-7 hsa-mir-1271 hsa-mir-30c-2 hsa-mir-199a-2 hsa-mir-1249 hsa-mir-621 hsa-mir-1233-1 hsa-mir-1471 hsa-mir-647 hsa-mir-625 hsa-mir-539 hsa-mir-206 hsa-mir-146b hsa-mir-515-1 hsa-mir-431 hsa-mir-505 hsa-mir-1-2 hsa-mir-591 hsa-mir-374b hsa-mir-513b hsa-mir-610 hsa-mir-7-3 hsa-mir-492
hsa-mir-519e hsa-mir-147b hsa-mir-514a-1 hsa-mir-628 hsa-mir-330 hsa-mir-18a hsa-mir-96 hsa-mir-302e hsa-mir-19b-1 hsa-mir-657 hsa-mir-29a hsa-mir-10a hsa-mir-378g hsa-mir-503 hsa-mir-133a-1 hsa-mir-137 hsa-mir-1224 hsa-mir-1234 hsa-mir-1245a hsa-mir-518a-1 hsa-mir-642a hsa-mir-3186 hsa-mir-181b-1 hsa-mir-508 hsa-mir-520e
hsa-mir-217 hsa-mir-520f hsa-mir-372 hsa-mir-513c hsa-mir-638 hsa-mir-548a-1 hsa-mir-302d hsa-mir-519a-1 hsa-mir-1181 hsa-mir-504 hsa-mir-583 hsa-mir-141 hsa-mir-1202 hsa-mir-548c hsa-mir-1303 hsa-mir-767 hsa-mir-450b hsa-mir-216a hsa-mir-197 hsa-mir-1246 hsa-mir-23a hsa-mir-424 hsa-mir-1299 hsa-mir-1273c hsa-mir-93
hsa-mir-148b hsa-mir-362 hsa-mir-507 hsa-mir-525 hsa-mir-514a-3 hsa-mir-433 hsa-mir-542 hsa-mir-129-2 hsa-mir-516b-2 hsa-mir-1290 hsa-mir-181a-2 hsa-mir-25 hsa-mir-191 hsa-mir-409 hsa-mir-376a-1 hsa-mir-571 hsa-mir-520b hsa-mir-595 hsa-mir-324

microRNA set: Chronic kidney failure
